Phenotype: cilia morphology variant
Species: Caenorhabditis elegans
Database: WormBase phenotype annotations
Description: Animals exhibit variations in the structure or organization of the microtubule-based dendritic projections extending from the cell body, compared to that observed in control animals. In C. elegans, cilia are classified as channel cilia or wing cilia depending on their placement within the sensillum. Channel cilia of control animals are cylindrical, extend into the sensillum pore and are exposed to the outside. Wing cilia of control animals vary in shape, are embedded in the sensillum sheath cell and are not typically refractory to dyes indicating exposure to the outside.
Identifier: WBPhenotype:0000615
Parent terms: is a ciliated neuron morphology variant; is a cell component morphology variant
Child terms with annotated genes: axoneme morphology variant (9); cilia absent (4); wing cilia morphology variant (3); amphid channel cilia morphology variant (4); cilia length variant (8)

Genes whose perturbation gives this phenotype (38):
- arl-13 (ADP-ribosylation factor-like protein 13B): (allele) WBPaper00036362
- bbs-1 (BBSome complex member BBS1): (allele) WB:WBVar01429488
- bbs-8 (Tetratricopeptide repeat protein 8): (allele) WBPaper00029060
- cdkl-1 (Cyclin-dependent kinase-like 1;cyclin-dependent kinase): (allele) WBPaper00064313
- che-10 (Rootletin): (allele) WBPaper00000932
- che-11 (WD_REPEATS_REGION domain-containing protein): (allele) WBPaper00000932
- che-13 (Intraflagellar transport protein che-13): (allele) WBPaper00000932
- che-2 (WD_REPEATS_REGION domain-containing protein): (allele) WBPaper00000214
- che-3 (Cytoplasmic dynein 2 heavy chain 1): (allele) WBPaper00000214
- daf-10 (Intraflagellar transport protein 122 homolog): (allele) WBPaper00000932
- dlk-1 (Mitogen-activated protein kinase kinase kinase dlk-1): (allele) WBPaper00048972
- dyf-1 (Tetratricopeptide repeat protein 30 homolog): (allele) WBPaper00064565
- dyf-17 (Verprolin): (allele) WBPaper00039866
- dyf-18 (Protein kinase domain-containing protein): (allele) WBPaper00039866; (allele) WBPaper00056552
- dyf-2 (WD repeat-containing protein dyf-2): (allele) WBPaper00028470
- dyf-5 (Serine/threonine-protein kinase dyf-5): (allele) WBPaper00029264
- F20C5.11 (uncharacterized protein): (allele) WBPaper00028448
- H01G02.4 (BRCT domain-containing protein): (allele) WBPaper00039866
- ift-139 (Tetratricopeptide repeat protein 21 homolog): (allele) WBPaper00049995
- kap-1 (Kinesin-associated protein): (allele) WBPaper00028448
- klp-11 (Kinesin-like protein): (allele) WBPaper00028448
- mapk-15 (Mitogen-activated protein kinase 15): (allele) WBPaper00053176
- mec-8 (RRM domain-containing protein): (allele) WB:WBVar00143178
- mir-1019 (ncRNA): (allele) WBPaper00029264
- moag-4 (Modifier of protein aggregation 4): (allele) WBPaper00036362
- nhr-67 (Nuclear hormone receptor family member nhr-67): (allele) WBPaper00035106
- nubp-1 (Cytosolic Fe-S cluster assembly factor NUBP1 homolog): (RNAi) WBPaper00043889
- osm-1 (Intraflagellar transport protein osm-1): (allele) WBPaper00000932
- osm-3 (Osmotic avoidance abnormal protein 3): (allele) WBPaper00028448; (allele) WBPaper00045598
- osm-5 (Intraflagellar transport protein 88 homolog): (allele) WBPaper00000932; (allele) WBPaper00004715; (allele) WBPaper00028448
- osm-6 (Intraflagellar transport protein 52 C-terminal domain-containing protein): (allele) WBPaper00000932
- pmk-3 (Mitogen-activated protein kinase pmk-3;mitogen-activated protein kinase): (allele) WBPaper00048972
- rabx-5 (Rab5 GDP/GTP exchange factor): (allele) WBPaper00048972
- sql-1 (GRIP domain-containing protein): (allele) WBPaper00042072
- tba-6 (Tubulin alpha chain): (allele) WBPaper00036195
- tbb-4 (Tubulin beta-4 chain): (allele) WBPaper00036195
- uev-3 (UBC core domain-containing protein;Ubiquitin-conjugating enzyme E2 ): (allele) WBPaper00048972
- Y39A1A.24 (uncharacterized protein): (allele) WBPaper00048972

Further genes annotated to more specific terms (11):
- che-12 (Crescerin-like protein che-12)
- daf-19 (RFX-like transcription factor daf-19)
- dyf-11 (TRAF3-interacting protein 1)
- hyls-1 (Centriolar and ciliogenesis-associated protein hyls-1;Hydrolethalus syndrome protein 1 homolog)
- K04F10.2 (Protein KATNIP homolog)
- mksr-2 (B9 domain-containing protein 2)
- odr-3 (Guanine nucleotide-binding protein alpha-17 subunit)
- osta-1 (Organic solute transporter alpha-like protein 1)
- pmp-4 (ABC transporter domain-containing protein)
- ttll-11 (Tubulin polyglutamylase ttll-11)
- wdr-60 (WD Repeat protein)
